# WASH complex

Organism: Bos taurus
Source: Gene Ontology annotations
Aspect: cellular component
Evidence codes: IBA biological aspect of ancestor; IDA direct assay; IEA electronic annotation; ISS sequence or structural similarity

A protein complex that localizes at the surface of endosomes, where it recruits and activates the Arp2/3 complex to induce actin polymerization. In human, the WASH complex is composed of F-actin-capping protein subunits alpha and beta, WASH1, FAM21, KIAA1033, KIAA0196 and CCDC53.

Genes annotated directly (11):
- CAPZA1 (capping actin protein of muscle Z-line subunit alpha 1): part of, ISS
- CAPZB (capping actin protein of muscle Z-line subunit beta): part of, ISS; IEA
- RCSD1 (RCSD domain containing 1): part of, IBA
- SNX27 (sorting nexin 27): colocalizes with, ISS
- TBC1D23 (TBC1 domain family member 23): colocalizes with, IEA
- WASHC1 (WASH complex subunit 1): part of, IDA PMID:20498093; IEA; ISS; IBA
- WASHC2C (WASH complex subunit 2C): part of, IBA
- WASHC3 (WASH complex subunit 3): part of, IDA PMID:20498093; IEA; ISS; IBA
- WASHC4 (WASH complex subunit 4): part of, IEA
- WASHC5 (WASH complex subunit 5): part of, IEA
- WIPF3 (WAS/WASL interacting protein family member 3): part of, IEA

Identifier: GO:0071203
Parent terms: is a protein-containing complex; part of cytoplasm
